PMC8268371-12885 2021 8511 MOESM1 ESM.xlsx-Common down-Common ETCC-006 And ETCC-010 Genes Underexpressed Compared To MCF10A P-Value 0 05
Homo sapiens, Enrichr library Rummagene signatures

Study: PMC8268371
Set type: gene sets mined from supplementary tables of open-access papers
Resource: https://rummagene.com/

Labelled down (86):
- ACSL1 (acyl-CoA synthetase long chain family member 1)
- ASS1 (argininosuccinate synthase 1)
- BCL2L11 (BCL2 like 11)
- BTG1 (BTG anti-proliferation factor 1)
- CDC42SE2 (CDC42 small effector 2)
- CELSR2 (cadherin EGF LAG seven-pass G-type receptor 2)
- CREG1 (cellular repressor of E1A stimulated genes 1)
- DAB2IP (DAB2 interacting protein)
- DDIT4 (DNA damage inducible transcript 4)
- DGKA (diacylglycerol kinase alpha)
- DLG5 (discs large MAGUK scaffold protein 5)
- DSC3 (desmocollin 3)
- DSG2 (desmoglein 2)
- DTX4 (deltex E3 ubiquitin ligase 4)
- EFNB1 (ephrin B1)
- ELMO3 (engulfment and cell motility 3)
- EPB41L4A (erythrocyte membrane protein band 4.1 like 4A)
- EPHX2 (epoxide hydrolase 2)
- FADS2 (fatty acid desaturase 2)
- FAM241A (family with sequence similarity 241 member A)
- GALNT3 (polypeptide N-acetylgalactosaminyltransferase 3)
- GLS2 (glutaminase 2)
- GM2A (ganglioside GM2 activator)
- IGSF9B (immunoglobulin superfamily member 9B)
- ITPKB (inositol-trisphosphate 3-kinase B)
- ITPKC (inositol-trisphosphate 3-kinase C)
- JUP (junction plakoglobin)
- KCNIP3 (potassium voltage-gated channel interacting protein 3)
- KCTD12 (potassium channel tetramerization domain containing 12)
- KIAA1217 (KIAA1217)
- KLF5 (KLF transcription factor 5)
- KRT10 (keratin 10)
- KRT8 (keratin 8)
- LAMA3 (laminin subunit alpha 3)
- LDLRAD3 (low density lipoprotein receptor class A domain containing 3)
- LIMK2 (LIM domain kinase 2)
- LLGL2 (LLGL scribble cell polarity complex component 2)
- LTB4R (leukotriene B4 receptor)
- MDM2 (MDM2 proto-oncogene)
- MFSD2A (MFSD2 lysolipid transporter A, lysophospholipid)
- MIOS (meiosis regulator for oocyte development)
- MR1 (major histocompatibility complex, class I-related)
- MSLN (mesothelin)
- NAPRT (nicotinate phosphoribosyltransferase)
- NEO1 (neogenin 1)
- NFIA (nuclear factor I A)
- NOTCH1 (notch receptor 1)
- NUPR1 (nuclear protein 1, transcriptional regulator)
- OSBPL5 (oxysterol binding protein like 5)
- PARD6G (par-6 family cell polarity regulator gamma)
- PER1 (period circadian regulator 1)
- PLEKHG5 (pleckstrin homology and RhoGEF domain containing G5)
- PLXNB1 (plexin B1)
- PNRC1 (proline rich nuclear receptor coactivator 1)
- PPARGC1B (PPARG coactivator 1 beta)
- PPTC7 (protein phosphatase targeting COQ7)
- PRKX (protein kinase cAMP-dependent X-linked catalytic subunit)
- PRKY (protein kinase Y-linked (pseudogene))
- PRRG4 (proline rich and Gla domain 4)
- PTK2B (protein tyrosine kinase 2 beta)
- PTPN6 (protein tyrosine phosphatase non-receptor type 6)
- RAB4A (RAB4A, member RAS oncogene family)
- RABGGTA (Rab geranylgeranyltransferase subunit alpha)
- RALGAPA2 (Ral GTPase activating protein catalytic subunit alpha 2)
- RGS2 (regulator of G protein signaling 2)
- RNF144B (ring finger protein 144B)
- S100A2 (S100 calcium binding protein A2)
- SDC3 (syndecan 3)
- SEC14L2 (SEC14 like lipid binding 2)
- SH3YL1 (SH3 and SYLF domain containing 1)
- SIK1 (salt inducible kinase 1)
- SLC22A23 (solute carrier family 22 member 23)
- SLC22A5 (solute carrier family 22 member 5)
- SLC30A1 (solute carrier family 30 member 1)
- SOX15 (SRY-box transcription factor 15)
- STON2 (stonin 2)
- SYNE2 (spectrin repeat containing nuclear envelope protein 2)
- TACC2 (transforming acidic coiled-coil containing protein 2)
- TACSTD2 (tumor associated calcium signal transducer 2)
- TENT5B (terminal nucleotidyltransferase 5B)
- TGFBR3 (transforming growth factor beta receptor 3)
- TP53INP1 (tumor protein p53 inducible nuclear protein 1)
- TRERF1 (transcriptional regulating factor 1)
- TRIM35 (tripartite motif containing 35)
- TSPYL2 (TSPY like 2)
- TYMP (thymidine phosphorylase)
